Organism: Homo sapiens
Source: Harmonizome dataset GO Biological Process Annotations 2015
Set type: biological process

Genes (107):
- MUC1 (mucin 1, cell surface associated)
- SNW1 (SNW domain containing 1)
- RTF1 (RTF1 homolog, Paf1/RNA polymerase II complex component)
- OGT (O-linked N-acetylglucosamine (GlcNAc) transferase)
- UBE2B (ubiquitin conjugating enzyme E2 B)
- PHF19 (PHD finger protein 19)
- CTCFL (CCCTC-binding factor like)
- ARRB1 (arrestin beta 1)
- PYGO2 (pygopus family PHD finger 2)
- KMT2A (lysine methyltransferase 2A)
- OTUB1 (OTU deubiquitinase, ubiquitin aldehyde binding 1)
- PAXIP1 (PAX interacting protein 1)
- H1-5 (H1.5 linker histone, cluster member)
- IWS1 (interacts with SUPT6H, CTD assembly factor 1)
- FLCN (folliculin)
- DNMT1 (DNA methyltransferase 1)
- SNAI2 (snail family transcriptional repressor 2)
- NIPBL (NIPBL cohesin loading factor)
- CTCF (CCCTC-binding factor)
- CTBP1 (C-terminal binding protein 1)
- KDM3A (lysine demethylase 3A)
- DPPA2 (developmental pluripotency associated 2)
- MTF2 (metal response element binding transcription factor 2)
- HDAC5 (histone deacetylase 5)
- MYOCD (myocardin)
- ARID5A (AT-rich interaction domain 5A)
- RNF20 (ring finger protein 20)
- ZNF335 (zinc finger protein 335)
- PRKD2 (protein kinase D2)
- JDP2 (Jun dimerization protein 2)
- KDM1A (lysine demethylase 1A)
- KMT2B (lysine methyltransferase 2B)
- BRCA1 (BRCA1 DNA repair associated)
- FOXP3 (forkhead box P3)
- UCN (urocortin)
- SKIC8 (SKI8 subunit of superkiller complex)
- TWIST1 (twist family bHLH transcription factor 1)
- TAF7 (TATA-box binding protein associated factor 7)
- CTNNB1 (catenin beta 1)
- PRKD1 (protein kinase D1)
- NOS1 (nitric oxide synthase 1)
- IL1B (interleukin 1 beta)
- LIF (LIF interleukin 6 family cytokine)
- SKI (SKI proto-oncogene)
- EID1 (EP300 interacting inhibitor of differentiation 1)
- CHEK1 (checkpoint kinase 1)
- PAXBP1 (PAX3 and PAX7 binding protein 1)
- PAF1 (PAF1 component of Paf1/RNA polymerase II complex)
- TP53 (tumor protein p53)
- PHF1 (PHD finger protein 1)
- PPARGC1A (PPARG coactivator 1 alpha)
- CDK9 (cyclin dependent kinase 9)
- DMRTC2 (DMRT like family C2)
- TADA3 (transcriptional adaptor 3)
- SUPT6H (SPT6 homolog, histone chaperone and transcription elongation factor)
- KDM5A (lysine demethylase 5A)
- MACROH2A1 (macroH2A.1 histone)
- CAMK1 (calcium/calmodulin dependent protein kinase I)
- USP17L2 (ubiquitin specific peptidase 17 like family member 2)
- CAMK2D (calcium/calmodulin dependent protein kinase II delta)
- RUVBL2 (RuvB like AAA ATPase 2)
- UBE2N (ubiquitin conjugating enzyme E2 N)
- GATA3 (GATA binding protein 3)
- MTHFR (methylenetetrahydrofolate reductase)
- RPS6KA5 (ribosomal protein S6 kinase A5)
- ATG5 (autophagy related 5)
- JARID2 (jumonji and AT-rich interaction domain containing 2)
- LPIN1 (lipin 1)
- SIN3A (SIN3 transcription regulator family member A)
- RPS6KA4 (ribosomal protein S6 kinase A4)
- SART3 (spliceosome associated factor 3, U4/U6 recycling protein)
- GATA2 (GATA binding protein 2)
- WBP2 (WW domain binding protein 2)
- ZNHIT1 (zinc finger HIT-type containing 1)
- MYB (MYB proto-oncogene, transcription factor)
- BRD7 (bromodomain containing 7)
- PAX7 (paired box 7)
- TRPS1 (transcriptional repressor GATA binding 1)
- MECP2 (methyl-CpG binding protein 2)
- BCL6 (BCL6 transcription repressor)
- SREBF1 (sterol regulatory element binding transcription factor 1)
- CCNB1 (cyclin B1)
- CTR9 (CTR9 component of Paf1/RNA polymerase II complex)
- NAP1L2 (nucleosome assembly protein 1 like 2)
- TRIP12 (thyroid hormone receptor interactor 12)
- GFI1B (growth factor independent 1B transcriptional repressor)
- BCOR (BCL6 corepressor)
- NOC2L (NOC2 like nucleolar associated transcriptional repressor)
- MEN1 (menin 1)
- PAX5 (paired box 5)
- NCOR1 (nuclear receptor corepressor 1)
- MAPK3 (mitogen-activated protein kinase 3)
- UBR5 (ubiquitin protein ligase E3 component n-recognin 5)
- VEGFA (vascular endothelial growth factor A)
- GCG (glucagon)
- SIRT1 (sirtuin 1)
- SPI1 (Spi-1 proto-oncogene)
- RNF40 (ring finger protein 40)
- DNMT3B (DNA methyltransferase 3 beta)
- ASXL2 (ASXL transcriptional regulator 2)
- MAPK8 (mitogen-activated protein kinase 8)
- EED (embryonic ectoderm development)
- RAPGEF3 (Rap guanine nucleotide exchange factor 3)
- SNCA (synuclein alpha)
- TGFB1 (transforming growth factor beta 1)
- SET (SET nuclear proto-oncogene)
- ATG7 (autophagy related 7)

Gene set: regulation of histone modification
Any process that modulates the frequency, rate or extent of the covalent alteration of a histone. (Gene Ontology, GO_0031056)
Link: http://amigo.geneontology.org/amigo/term/GO:0031056
